# microtubule minus-end binding

Organism: Homo sapiens
Source: miEAA, miRPathDB GO Molecular function mature

microRNAs (2):
hsa-miR-19a-3p, hsa-miR-19b-3p
